Tuberculous meningitis
Homo sapiens, Enrichr library Rare Diseases GeneRIF Gene Lists

Set type: genes associated with a disease
Resource: https://www.ncbi.nlm.nih.gov/gene/about-generif

Genes (31):
ADA, ALOX5, ANO9, CCL1, CCL18, CCL2, ENO2, HSPA4, IFNG, IL4R, LTA4H, MARCO, MIR29A, MIRLET7C, MMP9, MR1, NAT2, NELL2, NOTCH1, PKP3, SIGIRR, SIGLEC14, SLC11A1, SLC11A2, SPN,
TGFB1, TIRAP, TLR2, TLR9, TNF, VEGFA
